GO term: bounding membrane of organelle
Species: Rattus norvegicus
Database: Gene Ontology annotations
Description: The lipid bilayer that forms the outer-most layer of an organelle.
Identifier: GO:0098588
Parent terms: is a organelle membrane
Child terms with annotated genes: Golgi membrane (592); vacuolar membrane (387); endosome membrane (495); transport vesicle membrane (264); Golgi-associated vesicle membrane (51); coated vesicle membrane (116); endocytic vesicle membrane (110); secretory granule membrane (108); rough endoplasmic reticulum membrane (58); smooth endoplasmic reticulum membrane (9); platelet dense tubular network membrane (2); microbody membrane (59); organelle outer membrane (247); sarcoplasmic reticulum membrane (39); cis-Golgi network membrane (15); endoplasmic reticulum-Golgi intermediate compartment membrane (51); ciliary membrane (83); pigment granule membrane (22); spine apparatus membrane (2); endosomal intralumenal vesicle membrane (1); omegasome membrane (4)
Aspect: cellular component
Further genes annotated only to more specific terms: 1942
Evidence codes: IEA electronic annotation; ISO sequence orthology

Genes annotated directly (1):
- Slc2a13 (solute carrier family 2 member 13): located in, IEA; ISO

Genes annotated directly: located in, IEA (22):
Clcn6, Atp6ap1, Atp6ap1l, Atp6ap2, Ntrk3, Rab24, Mxd3, Ntrk2, Lamtor3, Vti1a, Vamp4, Rab44, Gucy2f, Appl2, Pigr, AABR07001519.1, Sec22b, Rap2b, Vti1b, Prkn, Vps16, Tyrp1
